Set: Synaptic Adhesion-Like Molecules R-HSA-8849932
Species: Homo sapiens
Database: Enrichr library Reactome 2022
Set type: genes taking part in a curated pathway
Resource: https://reactome.org/download-data

Genes (21):
- FLOT1 (flotillin 1)
- PTPRD (protein tyrosine phosphatase receptor type D)
- DLG1 (discs large MAGUK scaffold protein 1)
- GPRIN1 (G protein regulated inducer of neurite outgrowth 1)
- GRIN2A (glutamate ionotropic receptor NMDA type subunit 2A)
- GRIA4 (glutamate ionotropic receptor AMPA type subunit 4)
- GRIA1 (glutamate ionotropic receptor AMPA type subunit 1)
- GRIN2D (glutamate ionotropic receptor NMDA type subunit 2D)
- LRFN3 (leucine rich repeat and fibronectin type III domain containing 3)
- MPP3 (MAGUK p55 scaffold protein 3)
- PTPRF (protein tyrosine phosphatase receptor type F)
- GRIN2B (glutamate ionotropic receptor NMDA type subunit 2B)
- LRFN4 (leucine rich repeat and fibronectin type III domain containing 4)
- LLGL1 (LLGL scribble cell polarity complex component 1)
- FLOT2 (flotillin 2)
- GRIN2C (glutamate ionotropic receptor NMDA type subunit 2C)
- LRFN2 (leucine rich repeat and fibronectin type III domain containing 2)
- RTN3 (reticulon 3)
- LRFN1 (leucine rich repeat and fibronectin type III domain containing 1)
- PTPRS (protein tyrosine phosphatase receptor type S)
- GRIA3 (glutamate ionotropic receptor AMPA type subunit 3)
